Disease: hyperpigmentation with or without hypopigmentation, familial progressive
Species: Homo sapiens
Database: GenCC gene-disease validity submissions
Identifier: MONDO:0007771

Genes (1):
- KITLG (KIT ligand): moderate (autosomal dominant, Ambry Genetics)
